G protein-coupled receptor signaling pathway
Xenopus laevis, Gene Ontology annotations

The series of molecular signals initiated by a ligand binding to its receptor, in which the activated receptor promotes the exchange of GDP for GTP on the alpha-subunit of an associated heterotrimeric G-protein complex. The GTP-bound activated alpha-G-protein then dissociates from the beta- and gamma-subunits to further transmit the signal within the cell. The pathway begins with receptor-ligand interaction, and ends with regulation of a downstream cellular process. The pathway can start from the plasma membrane, Golgi or nuclear membrane.

Identifier: GO:0007186
Synonyms: G protein coupled receptor protein signaling pathway; G protein coupled receptor protein signalling pathway; G-protein coupled receptor protein signal transduction; G-protein coupled receptor protein signaling pathway; G-protein coupled receptor signalling pathway; G-protein-coupled receptor protein signalling pathway
Parent terms: is a signal transduction
Child terms with annotated genes: sphingosine-1-phosphate receptor signaling pathway (1); adenylate cyclase-modulating G protein-coupled receptor signaling pathway (54); phospholipase C-activating G protein-coupled receptor signaling pathway (25); G protein-coupled dopamine receptor signaling pathway (3); G protein-coupled acetylcholine receptor signaling pathway (3); G protein-coupled glutamate receptor signaling pathway (9); tachykinin receptor signaling pathway (2); neuropeptide signaling pathway (13); G protein-coupled opsin signaling pathway (2); G protein-coupled purinergic receptor signaling pathway (7); angiotensin-activated signaling pathway (3); apelin receptor signaling pathway (2); leukotriene signaling pathway (1); chemokine-mediated signaling pathway (4); thrombin-activated receptor signaling pathway (7); adrenergic receptor signaling pathway (5); G protein-coupled serotonin receptor signaling pathway (5)
Aspect: biological process
Evidence codes: IDA direct assay; IEA electronic annotation; ISS sequence or structural similarity

Genes annotated directly (7):
- cxcl12.L (C-X-C motif chemokine ligand 12 L homeolog): acts upstream of or within, IDA PMID:11859124
- cxcr4.L (C-X-C motif chemokine receptor 4 L homeolog): acts upstream of or within, IDA PMID:11069075; IDA PMID:11859124; IEA
- cxcr4.S (C-X-C motif chemokine receptor 4 S homeolog): acts upstream of or within, IEA; ISS
- gnai1.S (guanine nucleotide binding protein (G protein), alpha inhibiting activity polypeptide 1 S homeolog): acts upstream of or within, IEA; ISS
- pik3r5.S (phosphoinositide-3-kinase regulatory subunit 5 S homeolog): acts upstream of or within, ISS
- rgs1.L (regulator of G-protein signaling 1 L homeolog): acts upstream of or within, ISS
- ric8a.S (RIC8 guanine nucleotide exchange factor A S homeolog): acts upstream of or within, ISS

Genes annotated directly: acts upstream of or within, IEA (525):
plce1.L, sstr1.S, gnas.L, gpr84.S, p2ry10.L, gng2.L, mc4r.S, c5ar1.L, gpr132.L, gpr4.S, gpr173.S, zng1a.S, gng12.L, gabbr1.S, gng10.L, prokr1.L, c3ar1.L, htr6.L, drd1.L, mtnr1b.S, s1pr3.S, lpar2.L, gpr157.L, tmtopnb.L, or1s1.L,
gpr153.S, arhgef11.S, tmtopn2.L, gpr63.L, crhr1.2.S, rxfp1.S, p2ry8.S, opn5.S, galr3.L, grm3.L, opn6a.L, ptgir.L, gpr151b.L, gpr35.L, gpr83.L, p2ry8.L, p2ry1.S, ptgir.S, cmklr1.S, cmklr2.S, ptgfr.S, p2ry12.L, sstr4.S, gng12.S, ptger4.S,
mtnr1al.L, rgs20.L, gipr.L, uts2r.S, ccr7.S, gpr6.L, npffr1.S, cckbr.L, ackr3.L, gnat1.S, gnai2.L, cnr2.S, p2ry4.L, opn8.S, gpr139.S, rgs6.S, XB5962511.S, npsr1.L, mtnr1a.S, p2ry6.L, p2ry6.S, gnat2.S, gpr4.L, adra2a.S, gpr174.S,
gpr85.S, chrm1.L, gngt1.L, gnao1.L, htr7l.S, gpr65.L, htr1d.S, XB5844514.S, ednrb.S, gna15.S, gng7.S, opn5.L, cartptl.L, nmur1.L, adora1.L, gpr146.L, mc2r.L, gpr65.S, htr5a.L, gpr26.S, ptger2.S, sstr1.L, adra1a.L, hrh4.f3.L, cmklr1.L,
nmur2.S, npy2r.S, opn7b.S, aplnr.S, oprm1.L, lpar6.S, gnat1.L, ptger4.L, gng3.S, gpr171.L, gper1.S, XB996286.L, xv2r1.L, rapgef4.L, ubac2.S, sstr3.S, galr1.L, adgra3.L, galr2.S, tacr3.S, gnai1.L, gpr26.L, crhr1.S, gprc5cl2.L, adgrf1.L,
mc5r.S, f2rl1.S, gpr4l.2.S, p2ry11.L, drd4.S, gpr162.S, vipr1.S, s1pr1.L, f2rl3.L, oprd1.S, gprc5b.L, gnao1.S, adora2b.L, p2ry12.S, oprl1.L, p2ry14.L, gpr22.S, agtr1.L, ptger2.L, chrm5.S, cxcr1.L, gpr84.L, drd1c.L, adgrl4.L, crhr2.S,
vn2r1.S, npy4r.L, rgs17.L, mchr1.2.L, gpr171.S, ccr7.L, gpr143.S, opn8.L, celsr2.L, drd2.S, htr1a.L, casr.S, arhgef1.S, gpr22.L, uts2rl.S, cckar.L, ednra.S, opn6a.S, MGC145330.L, npffr2.S, gpr142.S, adgra2.L, galr2.L, lpar3.L, gpr37.L,
gna11.S, gpr83.2.L, gpr45.S, gpr88.S, p2ry1.L, oprl1.S, XB5876791.S, chrm3.L, XB5946328.L, oxtr.L, lpar4.L, gpbar1.S, gng4.S, ccr3.L, f2rl1.L, gpr151b.S, gpr45.L, gpr151.L, celsr1.S, gprc6a.L, gpr135.L, p2ry10.S, lpar5.S, rho.2.L, tmtopnb.S,
tacr1.L, avpr1b.S, drd2.L, rgs6.L, opn1sw2.S, grm3.S, s1pr5.S, grpr.L, tacr1.S, gpr101.S, gpr68.S, gpr146.S, cmklr2.L, lpar3.S, htr1f.L, p2ry2.L, gpr17.L, prokr1.S, gngt1.S, gng8.L, sctr.L, npffr2.L, gnai3.S, opn1sw.L, gng5.L,
gpr35.S, nmur2.L, avpr1a.S, opnpt.L, gpr162.L, grm5.S, adcyap1r1.S, uts2r.L, tmem145.S, cnr2.L, p2ry13.L, opnpl.L, grm2.S, or52l1.L, gpr52.L, htr2b.L, qrfpr.L, ednra.L, trhr.S, sstr4.L, oprd1.L, gpr75.S, chrm4.L, gpr37l1.S, f2rl2.L,
drd1c.S, adra2b.S, mc3r.L, qrfpr.S, adrb2.L, lhcgr.S, lpar5.L, grm8.L, htr1b.S, gnaz.L, ltb4r2.S, cxcr1.S, opn1lw.L, ltb4r.S, npy5r.S, s1pr1.S, htr1f.S, gnal.S, gpr20.L, gpr22l.L, lpar1.L, lhcgr.L, galr1.S, ackr5.L, rgs19.L,
lpar6.L, rgs19.S, galr3.S, or6s1.S, gpr63.S, XB982628.S, p2ry2.S, htr2a.S, brs3.L, lgr4.S, ackr5.S, gng7.L, hrh4.f7.L, gnal.L, adgrl2.L, pth1r.S, hrh3.S, glp2r.L, adgrl4.S, calcrl.L, mc1r.S, gna14.S, tmtops.L, mc5r.L, adgra2.S,
tmem145.L, ednrb.L, adra2c.L, plcb3.L, rgs17.S, lgr5.S, hrh4.f6.L, hrh4.g1.L, gpr143.L, gpr37.S, gnaz.S, gnaq.S, tacr3.L, hcar1.S, gpr50.S, vipr1.L, prlhr.L, adora1.S, ednrb2.S, cnr1.L, lpar1.S, gpr101.L, gpr153.L, drd5.S, opn7b.L,
gpr150.L, sstr5.L, htr5a.S, or51ao2.L, f2rl2.S, gng10.S, crhr2.L, adgra3.S, gprc5cl1.S, lpar4.S, gprc5a.L, mc4r.L, gpr21.S, MGC145330.S, gpr19.L, opn4b.L, chrm2.L, htr1a.S, gng5.S, XB5962511.L, cxcr5.L, or5f1l2.2.L, cckbr.S, rxfp1.L, gprc5a.S,
avpr2.S, cartpt.L, hrh1.S, s1pr2.L, gpr12.S, gper1.L, c5ar1.S, rgs20.S, ghsr.S, gabbr1.L, ptger3.S, fshr.S, cnr1.S, htr1e.S, fshr.L, or51ao2.S, hcrtr2.S, gpr85.L, chrm1.S, adrb1.L, gpr12.L, rgs9.L, gpr4l.L, mlnr.L, aplnr.L,
agtr2.L, adra1d.S, gpr156.S, sstr2.L, gnrhr.L, rgr.S, gpr83.2.S, sstr3.L, gpr75.L, ptger3.L, or30a1f.L, ccr2.L, cckar.S, adgrl2.S, arhgef11.L, lpar2.S, adgrl1.L, trhr2.L, gpr143l.L, htr7l.L, gpr87.S, zng1a.L, gpr78.S, gprc5cl1.L, sstr2.S,
crhr1.2.L, f2r.S, xcr1.L, bdkrb2.S, htr2a.L, tmtopn2.S, ptafr.L, gna11.L, gpr27.S, lgr4.L, or51g2.L, npy4r.S, sstr5.S, gngt2l.S, adora2a.L, gngt2l.L, gpr12l.L, mchr2.L, adora2a.S, gpr20.S, drd5.L, XB5844514.L, gnas.S, rho.S, gna14.L,
or11l1.L, celsr3.S, adrb2.S, adra1a.S, ptafr.S, avpr1a.L, ghsr.L, npy2r.L, htr2c.L, XB5765047.L, uts2rl.L, gpr52.S, tbxa2r.S, chrm5.L, htr1b.L, gpr50.L, bdkrb2.L, gpr68.L, adora3.3.L, gpr34.L, s1pr3.L, chrm4.S, adgrb2.L, adgrg1.L, gnaq.L,
p2ry11.S, gpr21.L, gpr22l.S, oxtr.S, adra1d.L, XB5721641.L, brs3.S, lgr5.L, cartptl.S, gna13.L, gpr19.S, agtr1.S, ntsr1.S, adra2b.L, npbwr1.L, gpr158.L, rho.L, pth1r.L, drd1.S, hrh3.L, gpr180.S, calcr.L, gpr61.S, kiss1r.L, adora2b.S,
gpr27.L, immp2l.L, chrm2.S, gna15.L, or56a1.L, calcr.S, pth2r.S, gpr78.L, gpbar1.L, trhr3.S, adgrf1.S, gprc5b.S, ednrb2.L, htr7.L, gng13.S, ffar2.L, oprm1.S, adra2a.L, gpr141.L, hcrtr2.L, s1pr5.L, hrh1.L, mc3r.S, gng13.L, htr1e.L,
gpr180.L, npy5r.L, mchr2.S, gna13.S, adra1b.S, ackr3.S, gpr176.L, gpr174.L, rgr.L, f2r.L, p2ry14.S, gpr6.S, gcgr.L, nmur1.S, avpr2.L, htr2c.S, trhr.L, gprc5cl2.S, ackr4.L, s1pr2.S, cysltr1.L, tbxa2r.L, gpr132.S, gnai2.S, or11l1.18.L

Further genes annotated to more specific terms (39):
adcy9.L, agtrap.L, dgka.L, dgkb.L, dgkd.L, dgkd.S, dgke.L, dgke.S, dgkk.L, dgkq.L, dgkq.S, dgkz.S, foxc1.L, grp.L, grp.S, hcrt.L, homer1.L, homer1.S, homer2.L, homer2.S, homer3.L, lmbrd2.L, nmb.S, pdyn.L, pdyn.S,
penk.L, penk.S, pik3cg.S, plcb2.L, pnoc.L, pnoc.S, psap.L, psap.S, scg5.L, scg5.S, smo.L, smo.S, tac1.L, tac1.S
